# heart process (GO:0003015)

Organism: Danio rerio
Source: FishEnrichr library GO Biological Process 2018
Set type: genes annotated to a Gene Ontology biological process

Genes (51):
- acta2 (actin alpha 2, smooth muscle)
- adora2aa (adenosine A2a receptor a)
- atp1a2a (ATPase Na+/K+ transporting subunit alpha 2a)
- cbfb (core-binding factor subunit beta)
- ccm2 (CCM2 scaffold protein)
- ccm2l (CCM2 like scaffold protein)
- cmlc1 (cardiac myosin light chain-1)
- crip1 (cysteine rich protein 1)
- crip2 (cysteine rich protein 2)
- cryaba (crystallin, alpha B, a)
- cryabb (crystallin, alpha B, b)
- csrp3 (cysteine and glycine rich protein 3)
- dhfr (dihydrofolate reductase)
- dhrs9 (dehydrogenase/reductase 9)
- dldh (dihydrolipoamide dehydrogenase)
- dlst (dihydrolipoamide S-succinyltransferase)
- dnd1 (DND microRNA-mediated repression inhibitor 1)
- fbxo32 (F-box protein 32)
- gnb5a (G protein subunit beta 5a)
- hand2 (heart and neural crest derivatives expressed 2)
- hcn4 (hyperpolarization activated cyclic nucleotide gated potassium channel 4)
- hs3st1l1 (heparan sulfate (glucosamine) 3-O-sulfotransferase 1-like1)
- ik (IK cytokine)
- ilk (integrin linked kinase)
- junba (JunB proto-oncogene, AP-1 transcription factor subunit a)
- kcnh6a (potassium voltage-gated channel subfamily H member 6a)
- kcnk3a (potassium two pore domain channel subfamily K member 3a)
- kcnk3b (potassium two pore domain channel subfamily K member 3b)
- krit1 (KRIT1 ankyrin repeat containing)
- lmna (lamin A)
- lrrc39 (leucine rich repeat containing 39)
- myh6 (myosin, heavy chain 6, cardiac muscle, alpha)
- myl7 (myosin, light chain 7, regulatory)
- myot (myotilin)
- myzap (myocardial zonula adherens protein)
- popdc1 (popeye domain cAMP effector 1)
- prdm16 (PR domain containing 16)
- rbfox1 (RNA binding fox-1 homolog 1)
- rbfox1l (RNA binding fox-1 homolog 1, like)
- slc2a12 (solute carrier family 2 member 12)
- slc8a4a (solute carrier family 8 member 4a)
- smyd1b (SET and MYND domain containing 1b)
- smyd2a (SET and MYND domain containing 2a)
- smyd2b (SET and MYND domain containing 2b)
- sra1 (steroid receptor RNA activator 1)
- taf1a (TATA box binding protein (TBP)-associated factor, RNA polymerase I, A)
- tcap (titin-cap (telethonin))
- trdn (triadin)
- ttn.2 (titin, tandem duplicate 2)
- vcla (vinculin a)
- washc5 (WASH complex subunit 5)
